GO term: ABC-type transporter activity
Species: Danio rerio
Database: Gene Ontology annotations
Description: Primary active transporter characterized by two nucleotide-binding domains and two transmembrane domains. Uses the energy generated from ATP hydrolysis to drive the transport of a substance across a membrane.
Identifier: GO:0140359
Synonyms: ABC transporter; ABC-type efflux permease activity; ABC-type efflux porter activity; ABC-type transmembrane transporter activity; ABC-type uptake permease activity; ATP binding cassette transporter
Parent terms: is a ATPase-coupled transmembrane transporter activity
Child terms with annotated genes: ABC-type xenobiotic transporter activity (6); ABC-type polyamine transporter activity (1); ABC-type oligopeptide transporter activity (2); ABC-type glutathione S-conjugate transporter activity (5); ABC-type bile acid transporter activity (2); ABC-type heme transporter activity (2); ABC-type peptide transporter activity (4); ABC-type sterol transporter activity (1); ABC-type iron-sulfur cluster transporter activity (1)
Aspect: molecular function
Evidence codes: IBA biological aspect of ancestor; IEA electronic annotation; IMP mutant phenotype

Genes annotated directly (1):
- abcc4 (ATP binding cassette subfamily C member 4 (PEL blood group)): enables, IMP PMID:33669601; IEA

Genes annotated directly: enables, IEA (35):
abca12, abca1a, abca1b, abca2, abca3b, abca4b, abca5, abca7, abcb10, abcb11a, abcb11b, abcb6a, abcb6b, abcb7, abcb8, abcb9, abcc1, abcc10, abcc13, abcc3, abcc8b, abcd1, abcd2, abcd4, abcg2a,
abcg2c, abcg2d, abcg4a, abcg8, abch1, si:cabz01083442.1, tap1, tap2a, tap2t, wu:fb13g09

Genes annotated directly: enables, IEA; IBA (6):
abcc12, abcc6a, abcc6b.2, abcc8, abcc9, cftr

Further genes annotated to more specific terms (1):
atp13a3
